complex cortical dysplasia with other brain malformations 15
Saccharomyces cerevisiae S288C, Alliance of Genome Resources disease annotations

A cortical dysplasia with other brain malformation that is characterized by progressive microcephaly associated with abnormal facial features, hypotonia, and variable global developmental delay with impaired intellectual development and that has material basis in homozygous or compound heterozygous mutation in the TUBGCP2 gene on chromosome 10q26.

Identifier: DOID:0081266
Synonyms: CDCBM15; pachygyria, microcephaly, developmental delay, and dysmorphic facies, with or without seizures; PAMDDFS; TUBGCP2-related condition
Parent terms: is a lissencephaly; is a autosomal recessive disease; is a complex cortical dysplasia with other brain malformations; is a microcephaly; is a epilepsy; is a Facies; is a Developmental Disabilities
Evidence codes: IEA electronic annotation

Associated genes (1):
- SPC97 (gamma-tubulin-complex subunit SPC97): implicated via orthology, IEA based on Grip84 (Dme), TUBGCP2 (Hsa), t-Grip84 (Dme)
